Organism: Homo sapiens
Source: Harmonizome dataset HMDB Metabolites of Enzymes
Set type: metabolite
Association: protein-metabolite associations by manual literature curation
Measurement: association by literature curation

Genes (30):
APOC2, CEL, CES1, CPT1A, CPT1B, CPT2, DGAT1, DGAT2, GPAT3, LIPA, LIPC, LIPE, LIPF, LIPG, LPL, MGLL, MOGAT1, MOGAT2, MOGAT3, MTTP, P4HB, PLB1, PLIN4, PNLIP, PNLIPRP1,
PNLIPRP2, PNLIPRP3, PNPLA2, PNPLA3, PNPLA4

Gene list: TG(16:0/18:0/18:0)[iso3]
Link: http://www.hmdb.ca/metabolites/HMDB05365
